Organism: Mus musculus
Source: miEAA, GO Annotations indirect mature

microRNAs (146):
- mmu-let-7b-5p
- mmu-miR-101a-3p
- mmu-miR-101b-3p
- mmu-miR-106a-5p
- mmu-miR-107-3p
- mmu-miR-1192
- mmu-miR-1195
- mmu-miR-124-3p
- mmu-miR-125a-3p
- mmu-miR-125a-5p
- mmu-miR-125b-5p
- mmu-miR-1264-3p
- mmu-miR-129-1-3p
- mmu-miR-129-2-3p
- mmu-miR-129-5p
- mmu-miR-132-3p
- mmu-miR-136-5p
- mmu-miR-138-5p
- mmu-miR-140-5p
- mmu-miR-144-3p
- mmu-miR-146a-5p
- mmu-miR-146b-5p
- mmu-miR-149-5p
- mmu-miR-150-5p
- mmu-miR-155-5p
- mmu-miR-15a-5p
- mmu-miR-15b-5p
- mmu-miR-16-5p
- mmu-miR-17-3p
- mmu-miR-17-5p
- mmu-miR-181a-5p
- mmu-miR-182-5p
- mmu-miR-185-5p
- mmu-miR-1894-5p
- mmu-miR-1897-3p
- mmu-miR-1906
- mmu-miR-1907
- mmu-miR-190a-5p
- mmu-miR-1928
- mmu-miR-195a-5p
- mmu-miR-1970
- mmu-miR-199a-5p
- mmu-miR-19b-3p
- mmu-miR-200a-3p
- mmu-miR-203-5p
- mmu-miR-204-5p
- mmu-miR-20a-5p
- mmu-miR-20b-5p
- mmu-miR-210-3p
- mmu-miR-217-5p
- mmu-miR-22-3p
- mmu-miR-221-3p
- mmu-miR-222-3p
- mmu-miR-23a-3p
- mmu-miR-23b-3p
- mmu-miR-23b-5p
- mmu-miR-24-3p
- mmu-miR-26a-5p
- mmu-miR-27a-3p
- mmu-miR-27b-3p
- mmu-miR-290a-5p
- mmu-miR-292a-5p
- mmu-miR-297a-5p
- mmu-miR-297b-3p
- mmu-miR-29b-3p
- mmu-miR-301b-3p
- mmu-miR-3059-5p
- mmu-miR-3064-5p
- mmu-miR-3072-3p
- mmu-miR-3077-3p
- mmu-miR-3082-3p
- mmu-miR-3085-3p
- mmu-miR-3087-3p
- mmu-miR-3089-5p
- mmu-miR-30e-5p
- mmu-miR-31-5p
- mmu-miR-3102-3p
- mmu-miR-3110-5p
- mmu-miR-322-5p
- mmu-miR-324-3p
- mmu-miR-329-3p
- mmu-miR-33-5p
- mmu-miR-335-3p
- mmu-miR-340-5p
- mmu-miR-342-3p
- mmu-miR-343
- mmu-miR-344d-3p
- mmu-miR-344e-3p
- mmu-miR-346-5p
- mmu-miR-3470b
- mmu-miR-3473a
- mmu-miR-3473c
- mmu-miR-3474
- mmu-miR-34a-5p
- mmu-miR-34b-5p
- mmu-miR-351-5p
- mmu-miR-362-3p
- mmu-miR-362-5p
- mmu-miR-363-5p
- mmu-miR-377-3p
- mmu-miR-378a-3p
- mmu-miR-378b
- mmu-miR-380-3p
- mmu-miR-384-3p
- mmu-miR-3969
- mmu-miR-410-3p
- mmu-miR-434-3p
- mmu-miR-466a-3p
- mmu-miR-466d-3p
- mmu-miR-466e-3p
- mmu-miR-466f-3p
- mmu-miR-466i-3p
- mmu-miR-466m-3p
- mmu-miR-466n-3p
- mmu-miR-466o-3p
- mmu-miR-467g
- mmu-miR-490-3p
- mmu-miR-495-3p
- mmu-miR-497a-5p
- mmu-miR-501-5p
- mmu-miR-503-5p
- mmu-miR-5101
- mmu-miR-5125
- mmu-miR-590-3p
- mmu-miR-599
- mmu-miR-669a-3-3p
- mmu-miR-669a-3p
- mmu-miR-669b-5p
- mmu-miR-669f-3p
- mmu-miR-669g
- mmu-miR-669m-3p
- mmu-miR-669o-3p
- mmu-miR-680
- mmu-miR-690
- mmu-miR-692
- mmu-miR-696
- mmu-miR-697
- mmu-miR-703
- mmu-miR-709
- mmu-miR-742-3p
- mmu-miR-758-3p
- mmu-miR-7a-5p
- mmu-miR-7b-5p
- mmu-miR-875-5p
- mmu-miR-882
- mmu-miR-9-5p

microRNA set: nuclear receptor binding (GO:0016922)
